regulation of G1/S transition of mitotic cell cycle
Canis lupus familiaris, Gene Ontology annotations

Any signaling pathway that modulates the activity of a cell cycle cyclin-dependent protein kinase to modulate the switch from G1 phase to S phase of the mitotic cell cycle.

Identifier: GO:2000045
Parent terms: is a regulation of mitotic cell cycle phase transition; is a regulation of cell cycle G1/S phase transition
Regulates: regulates G1/S transition of mitotic cell cycle
Child terms with annotated genes: positive regulation of G1/S transition of mitotic cell cycle (21); negative regulation of G1/S transition of mitotic cell cycle (25)
Aspect: biological process
Evidence codes: IBA biological aspect of ancestor; IEA electronic annotation

Genes annotated directly: involved in, IBA; IEA (5):
A0A8I3NL89, CDKN1A, CDKN2B, CDKN2C, PSME1

Genes annotated directly: involved in, IEA (14):
KIF14 CCNH AMBRA1 PSME2 TM4SF5 PPP2CA CDKN2D INO80 APPL1 CDK7 PLK5 PSME3 MNAT1 APPL2

Further genes annotated to more specific terms (43):
A0A8I3Q402, ACVR1, ADAMTS1, AIF1, ANKRD17, APC, CCND1, CCND3, CCNE1, CCNE2, CDKN1B, CDKN1C, CPSF3, DACT1, DCUN1D3, DLG1, E2F7, EIF4G1, FAM107A, FGF10, INHBA, KANK2, KMT2E, LSM10, LSM11,
MBLAC1, MTBP, PITPNM1, PLK3, PRKDC, PTEN, RB1, RBL1, RBL2, RFWD3, RGCC, RPTOR, RRM1, RRM2, SASS6, SDE2, STIL, ZNF655
